dorsal/ventral axon guidance
Homo sapiens, Gene Ontology annotations

The process in which the migration of an axon growth cone is directed to a specific target site along the dorsal-ventral body axis in response to a combination of attractive and repulsive cues. The dorsal/ventral axis is defined by a line that runs orthogonal to both the anterior/posterior and left/right axes. The dorsal end is defined by the upper or back side of an organism. The ventral end is defined by the lower or front side of an organism.

Identifier: GO:0033563
Synonyms: dorsal-ventral axon guidance; dorsal/ventral axon pathfinding; dorsoventral axon guidance
Parent terms: is a axon guidance
Aspect: biological process
Evidence codes: IEA electronic annotation

Genes annotated directly (1):
- FGF8 (fibroblast growth factor 8): involved in, IEA
